GO term: response to cytokine
Species: Xenopus tropicalis
Database: Gene Ontology annotations
Description: Any process that results in a change in state or activity of a cell or an organism (in terms of movement, secretion, enzyme production, gene expression, etc.) as a result of a cytokine stimulus.
Identifier: GO:0034097
Synonyms: response to cytokine stimulus
Parent terms: is a response to peptide
Child terms with annotated genes: response to type I interferon (3); response to type II interferon (4); response to tumor necrosis factor (10); response to interferon-beta (1); response to erythropoietin (2); response to stem cell factor (1); response to interleukin-1 (1); response to interleukin-2 (1); response to interleukin-4 (3); response to interleukin-12 (2); response to interleukin-15 (2); response to interleukin-18 (1); response to interleukin-6 (2); cellular response to cytokine stimulus (114); response to granulocyte macrophage colony-stimulating factor (1); response to interleukin-17 (7); response to interleukin-7 (2); response to chemokine (6)
Aspect: biological process
Evidence codes: IBA biological aspect of ancestor; IEA electronic annotation

Genes annotated directly (1):
- cxcl16 (C-X-C motif chemokine ligand 16): acts upstream of or within, IEA

Genes annotated directly: involved in, IBA (8):
- rela (RELA proto-oncogene, NF-kB subunit)
- timp3 (TIMP metallopeptidase inhibitor 3)
- rel (v-rel avian reticuloendotheliosis viral oncogene homolog)
- timp2 (TIMP metallopeptidase inhibitor 2)
- selp (selectin P)
- timp1 (TIMP metallopeptidase inhibitor 1)
- relb (v-rel avian reticuloendotheliosis viral oncogene homolog B)
- timp4 (TIMP metallopeptidase inhibitor 4)

Further genes annotated to more specific terms (115):
- clcf1 (cardiotrophin like cytokine factor 1)
- il12b (interleukin 12B)
- osmr (oncostatin M receptor)
- cish (cytokine inducible SH2 containing protein)
- ifnlr1 (interferon, lambda receptor 1)
- zfp36l2 (ZFP36 ring finger protein-like 2)
- mpl (MPL proto-oncogene, thrombopoietin receptor)
- socs3 (suppressor of cytokine signaling 3)
- sh2b3 (SH2B adaptor protein 3)
- dapk1 (death associated protein kinase 1)
- cntf (ciliary neurotrophic factor)
- csf2rb (colony stimulating factor 2 receptor beta common subunit)
- ikbkb (inhibitor of kappa light polypeptide gene enhancer in B-cells, kinase beta)
- tyk2 (tyrosine kinase 2)
- stat1 (signal transducer and activator of transcription 1)
- chuk (component of inhibitor of nuclear factor kappa B kinase complex)
- LOC105947414 (adapter protein CIKS)
- il17ra (interleukin 17 receptor A)
- ifngr2.2 (interferon gamma receptor 2 (interferon gamma transducer 1), gene 2)
- sbno2 (strawberry notch homolog 2)
- jak1 (Janus kinase 1 (a protein tyrosine kinase))
- ifit5 (interferon induced protein with tetratricopeptide repeats 5)
- il1b (interleukin 1 beta)
- ifnar1 (interferon alpha and beta receptor subunit 1)
- tnfrsf19 (tumor necrosis factor receptor superfamily member 19)
- il15ra (interleukin 15 receptor subunit alpha)
- stat2 (signal transducer and activator of transcription 2)
- stat4 (signal transducer and activator of transcription 4)
- LOC100493914
- LOC100486481 (interferon-induced protein with tetratricopeptide repeats 5)
- epo (erythropoietin)
- stat5b (signal transducer and activator of transcription 5B)
- commd7 (COMM domain containing 7)
- LOC105946938 (interleukin-1 beta-like)
- jak3 (Janus kinase 3 (a protein tyrosine kinase, leukocyte))
- kit (KIT proto-oncogene receptor tyrosine kinase)
- usp10 (ubiquitin specific peptidase 10)
- cxcr4 (C-X-C motif chemokine receptor 4)
- il17rc (interleukin 17 receptor C)
- il20rb (interleukin 20 receptor subunit beta)
- il20ra (interleukin 20 receptor subunit alpha)
- cxcl12 (C-X-C motif chemokine ligand 12)
- socs5 (suppressor of cytokine signaling 5)
- traf3ip3 (TRAF3 interacting protein 3)
- il18rap (interleukin 18 receptor accessory protein)
- csf1r (colony stimulating factor 1 receptor)
- il2rg (interleukin 2 receptor subunit gamma)
- il6 (interleukin 6)
- il17rel (interleukin 17 receptor E like gene 1)
- ripk1 (receptor interacting serine/threonine kinase 1)
- nsmaf (neutral sphingomyelinase activation associated factor)
- ifnar2 (interferon (alpha, beta and omega) receptor 2, gene 1)
- il7r (interleukin 7 receptor)
- ccr2 (chemokine (C-C motif) receptor 2)
- lifr (LIF receptor subunit alpha)
- ifngr2 (interferon gamma receptor 2 (interferon gamma transducer 1), gene 1)
- cd4 (cd4 receptor)
- LOC100487106 (interferon-induced protein with tetratricopeptide repeats 5-like)
- il17rd (interleukin 17 receptor D)
- epor (erythropoietin receptor)
- shfl (shiftless antiviral inhibitor of ribosomal frameshifting)
- cntfr (ciliary neurotrophic factor receptor)
- traf1 (TNF receptor associated factor 1)
- jak2 (Janus kinase 2 (a protein tyrosine kinase))
- stat6 (signal transducer and activator of transcription 6)
- ifit1b (interferon induced protein with tetratricopeptide repeats 1B)
- hax1 (HCLS1 associated protein X-1)
- socs2 (suppressor of cytokine signaling 2)
- LOC101732940
- gpr35 (G protein-coupled receptor 35)
- il10ra (interleukin 10 receptor subunit alpha)
- flt3 (fms related tyrosine kinase 3)
- tnfrsf11a (tumor necrosis factor receptor superfamily member 11a)
- foxc1 (forkhead box C1)
- eda2r (ectodysplasin A2 receptor)
- il1rap (interleukin 1 receptor accessory protein)
- jagn1 (jagunal homolog 1)
- traf3 (TNF receptor associated factor 3)
- il10rb (interleukin 10 receptor subunit beta)
- il17re (interleukin 17 receptor E)
- LOC101733452 (cytokine receptor common subunit beta)
- stat3.2 (signal transducer and activator of transcription 3, gene 2)
- adipor2 (adiponectin receptor 2)
- foxh1 (forkhead box H1)
- stat3 (signal transducer and activator of transcription 3 gene 1)
- edar (ectodysplasin A receptor)
- LOC101735168 (interferon-induced protein with tetratricopeptide repeats 5)
- il22ra1 (interleukin 22 receptor subunit alpha 1)
- f3 (coagulation factor III (thromboplastin, tissue factor))
- socs4 (suppressor of cytokine signaling 4)
- traf5 (TNF receptor associated factor 5)
- LOC108647342 (suppressor of cytokine signaling 1)
- socs3l (suppressor of cytokine signaling 3-Like)
- il2rb (interleukin 2 receptor subunit beta)
- irak1 (interleukin 1 receptor associated kinase 1)
- crlf1 (cytokine receptor-like factor 1)
- il4r (interleukin 4 receptor)
- prlr (prolactin receptor)
- LOC105948365 (uncharacterized LOC105948365)
- il21r (interleukin 21 receptor)
- csf3 (colony stimulating factor 3)
- ifit5 (provisional) (interferon induced protein with tetratricopeptide repeats 5 (provisional))
- il6st (interleukin 6 cytokine family signal transducer)
- il10 (interleukin 10)
- il16 (interleukin 16)
- il11ra (interleukin 11 receptor subunit alpha)
- LOC100486954 (interferon-induced protein with tetratricopeptide repeats 5)
- traf2 (TNF receptor associated factor 2)
- wbp1l (WW domain binding protein 1 like)
- lepr (leptin receptor)
- csf3r (colony stimulating factor 3 receptor)
- socs1 (suppressor of cytokine signaling 1)
- adipor1 (adiponectin receptor 1)
- il13ra2 (interleukin 13 receptor subunit alpha 2)
- lep (leptin)
